# directional locomotion (GO:0033058)

Organism: Homo sapiens
Source: miEAA, GO Annotations indirect mature

microRNAs (25):
hsa-miR-1247-3p, hsa-miR-1292-3p, hsa-miR-1827, hsa-miR-1910-3p, hsa-miR-194-3p, hsa-miR-19a-3p, hsa-miR-19b-3p, hsa-miR-2467-3p, hsa-miR-3612, hsa-miR-377-5p, hsa-miR-4257, hsa-miR-4453, hsa-miR-4537, hsa-miR-4538, hsa-miR-455-3p, hsa-miR-4640-5p, hsa-miR-4726-5p, hsa-miR-5186, hsa-miR-6086, hsa-miR-6499-3p, hsa-miR-650, hsa-miR-6508-3p, hsa-miR-6511a-5p, hsa-miR-6516-5p, hsa-miR-6807-5p
